GO term: acetoacetyl-CoA hydrolase activity
Species: Mus musculus
Database: Gene Ontology annotations
Description: Catalysis of the reaction: acetoacetyl-CoA + H2O = acetoacetate + CoA + H+.
Identifier: GO:0047603
Parent terms: is a acyl-CoA hydrolase activity
Aspect: molecular function
Evidence codes: EXP inferred from experiment; IEA electronic annotation

Genes annotated directly (1):
- Acot8 (acyl-CoA thioesterase 8): enables, EXP PMID:11673457; IEA
